Organism: Gallus gallus
Source: miEAA, miRBase Seed family mature

microRNAs (2):
gga-miR-1553-3p gga-miR-6712-5p

microRNA set: GUGGUGG
